Organism: Candida albicans SC5314
Source: Gene Ontology annotations
Aspect: biological process
Evidence codes: IMP mutant phenotype

Genes annotated directly (6):
- CCH1 (Cch1p): acts upstream of or within, IMP PMID:19154328
- MID1 (Mid1p): acts upstream of or within, IMP PMID:19154328
- PMR1 (Ca(2+)/Mn(2+)-transporting P-type ATPase): acts upstream of or within, IMP PMID:19154328
- CRZ1 (DNA-binding transcription factor): acts upstream of or within, IMP PMID:19154328
- MNS1 (mannosyl-oligosaccharide 1,2-alpha-mannosidase): acts upstream of or within, IMP PMID:19154328
- CHS3 (chitin synthase): acts upstream of or within, IMP PMID:19154328

GO term: cellular response to mechanical stimulus
Any process that results in a change in state or activity of a cell (in terms of movement, secretion, enzyme production, gene expression, etc.) as a result of a mechanical stimulus.
Identifier: GO:0071260
Synonyms: cellular mechanical stimulus response
Parent terms: is a response to mechanical stimulus; is a cellular response to abiotic stimulus; is a cellular response to external stimulus
